ELN (Homo sapiens): relations recorded in MSigDB transcription factor motif sets

ELN has its expression controlled by EN1; PAX4; REPIN1; SMAD1; SP1; SPI1; TCF12; TCF3.